RP1-59D14.3
Homo sapiens, miEAA, NPInter mature

microRNAs (5):
hsa-miR-106a-3p, hsa-miR-136-3p, hsa-miR-22-3p, hsa-miR-34a-3p, hsa-miR-425-5p
